Organism: Homo sapiens
Source: ChEA3, ARCHS4 co-expression library
Content: the 300 genes whose expression follows the factor's most closely across public RNA-seq samples

Co-expressed genes (300):
MTRNR2L8, BIRC6, SMG1P1, SMG1P3, MTRNR2L1, PLCG2, MTRNR2L12, MACF1, KMT2C, SMG1, TIGD1, MGA, NRSN1, MTRNR2L6, ZNF292, RLIM, WDFY3, ZBTB37, HERC1, CTDNEP1, BLTP1, BRWD1, ZDBF2, ZBED6, NHLRC2,
VPS13B, RIF1, VPS13C, AFF4, VPS13D, USP34, PLLP, PCBP1, MTRNR2L10, TLE5, ALMS1, PPEF2, PAM, ARHGAP5, KLHL11, DST, NFAT5, ZNF451, MTRNR2L4, RALGAPA1, PABPN1, RNF169, SERINC1, TUSC3, ATP6V0C,
DMXL1, MT-ND4, UBA52, RO60, SACS, TAOK1, ZNF91, SHPRH, CAPNS1, REV3L, RBM15, H2BC5, SERF2, LRBA, CHMP4B, HELZ, APC, RPL29, H2AC4, ZNF483, FNBP1L, B4GALNT2, ASCC3, HNRNPUL2, MDN1,
BCLAF1, CBX5, H3C2, GNB1, MED13, PFN1, RIMBP3C, H4C2, ASH1L, MON2, TULP4, FER, FRYL, RAB1B, SACK1A, GNB2, RBM12B, PRKACA, CAPZB, ZNF638, H1-4, RGPD5, MT-CO3, GSK3A, PTP4A1,
PDE4D, H2BC4, SETX, CLASP2, PRKCSH, ZNF354B, H1-2, RPAP2, PRKDC, RPLP1, JMJD1C, GPATCH2L, PCNX1, LNPEP, RPL28, RPS9, RAB5C, CEP170, WDR74, PRR14L, ZNF644, NUFIP2, MT-CO1, RANBP2, H2BC13,
SYNE2, RPL8, ZNF124, RPS15, RGPD6, MT-ATP6, H2AC7, H2AC12, CEP192, PANK3, H2AC21, GAD2, GNAI2, GOLM2, SFT2D2, UTRN, FBXO21, CHD9, KLHL9, SMG1P2, LPP, UGGT2, ZNF207, NOTCH2NLA, DDHD1,
ARHGDIA, TMEM259, NELFB, PPDPF, TAS2R30, U2AF2, PARGP1, DICER1, H2BC18, BTF3, ROBO1, MT-CO2, H2AC8, NF1, FAU, ZYG11B, ZNF254, PTAR1, RGPD8, DDX6, ATP9B, RC3H1, MAP7D1, H2BC17, SLC25A6,
CFL1, H2BC15, BAG6, VMA21, SH3GL1, WSB1, OAZ1, CAND1, PGAP6, ZYX, MT-ND3, KIAA1328, NUP155, ERCC6L2, UBR5, H3C7, RPL36, SNX13, USP9X, NSD1, FSIP2, H3C13, MLLT1, ZNF264, LRP6,
UBR4, SMG1P5, KIDINS220, POLR2E, ZZZ3, ARPC1B, HECTD1, PGAP1, MYO9A, BLOC1S6, PCM1, H3C8, MAP2K2, LIN7C, ZKSCAN8, RPL10, TANC2, BMS1P2, SPG11, H2BC10, LCOR, TNPO1, HUWE1, TTC3, VPS13A,
RPL27, H2AC13, H1-3, KLHL15, TNKS, PDAP1, MTND5P22, ZNF417, H3C15, H3C14, SYNE1, ZNF562, ARHGEF12, FRK, EIF4A2, BMS1P1, MSANTD4, COX6B1, MBD5, BTBD2, USF3, ATM, NXPH1, TMED9, TNRC6B,
SCG5, UBN2, H4C14, PDE4DIP, ZNF865, UBR3, NOL4, ZDHHC8, GRINA, XRN1, BAZ2B, AGPAT1, CD81, CSK, SYT11, MGAT4B, AQR, PRR13, ZNF780B, ATP5MF, TRAPPC1, ABHD17A, BANF1, MTMR7, MYCBP2,
TMPPE, RPL18, SZRD1, RNF44, MAP2, NOP53, PUS7L, FNDC3A, ZMIZ2, RLF, RPS11, PRPF19, FAT3, TAGLN2, PIK3C2A, EIF5A, ANP32B, RPS2, CPSF6, PPP6R1, ATAD2B, CSNK1G2, COX4I1, TSPAN3, TP53BP1

Transcription factor: ZNF460 (zinc finger protein 460)
